# NADH oxidation

Organism: Homo sapiens
Source: Harmonizome dataset GO Biological Process Annotations 2025
Set type: biological process
Association: gene-biological process associations from curated gene annotations
Measurement: association by literature curation

A metabolic process that results in the oxidation of reduced nicotinamide adenine dinucleotide, NADH, to the oxidized form, NAD. (Gene Ontology, GO_0006116)

Genes (13):
ALDOB, GOLT1A, GOT2, GPD1, GPD1L, GPD2, MDH1, MDH2, SLC25A11, SLC25A12, SLC25A13, SLC25A18, SLC25A22

Link: http://amigo.geneontology.org/amigo/term/GO:0006116
